# negative regulation of response to cytokine stimulus

Organism: Rattus norvegicus
Source: Gene Ontology annotations
Aspect: biological process
Evidence codes: IEA electronic annotation; IMP mutant phenotype; ISO sequence orthology

Any process that decreases the rate, frequency, or extent of a response to cytokine stimulus.

Genes annotated directly (2):
- Klf4 (KLF transcription factor 4): involved in, IEA; ISO
- Map2k5 (mitogen activated protein kinase kinase 5): involved in, IMP (has input UniProtKB:P01375) PMID:20551324

Genes annotated directly: involved in, ISO (6):
- Mir138-1 (microRNA 138-1)
- Sh2b3 (SH2B adaptor protein 3)
- Mapk7 (mitogen-activated protein kinase 7)
- Apoa1 (apolipoprotein A1)
- Mir138-2 (microRNA 138-2)
- Tle5 (TLE family member 5, transcriptional modulator)

Further genes annotated to more specific terms (111):
Mir146a Anxa4 Mir26a1 Mul1 Cldn18 Mirlet7c-1 Xiap Tax1bp1 Naip6 Cyld Hist1h2bq H2bc12l1 H2bc8 Cish Tjp2 H2bc14 Il36rn H2bcl1 Eif4e2 Mir98 Sigirr Usp25 Samhd1 Otud4 Adar
Oas3 Mirlet7a1 Ackr5 Il1r2 Mettl3 Mir21 Ecm1 Cav1 Slit3 Mir29b1 Ythdf3 Isg15 Otop1 Hist1h2bo Dnaja3 Mirlet7a-2 Padi2 Ptprc H2bc12 Gps2 Mir152 Tank Nlrc5 Pparg Ttll12
Mir125b2 Mir20a Mir29b-3 Irak3 Cnot7 H2bcl2 Trex1 Mirlet7c-2 Ptprf Mir130a Slit2 H2bc3 Mir125a Mir99a Ptpn2 H2bc21 Ythdf2 Il1rn F2rl1 Rffl H2bc27 Mir29b2 Stap1 Palm3 Parp14
Robo1 Ppp2cb Peli3 Gas6 Mmp12 Mir101a Ccdc3 Mir101-2 Gigyf2 Tnfrsf11b Adipoq Smim30 Nol3 Cactin H2bc18 Ccl5 Rnf113a1 Nr1h4 H2bc6 Il6 Oas1a Usp18 Dcst1 Trem2 Rabgef1
Stat2 Mir27a Mir125b1 Arg1 Dicer1 Mir27b Traip Birc7 Pias4 Il6st Sorl1

Identifier: GO:0060761
Parent terms: is a negative regulation of response to stimulus; is a regulation of response to cytokine stimulus
Regulates: negatively regulates response to cytokine
Child terms with annotated genes: negative regulation of cytokine-mediated signaling pathway (113); negative regulation of response to type II interferon (6)
